# proximal renal tubular acidosis-ocular anomaly syndrome

Organism: Homo sapiens
Source: Rat Genome Database disease ontology annotations
Evidence codes: EXP inferred from experiment; IAGP association of genotype and phenotype

A renal tubular acidosis characterized by a decreased renal HCO3- threshold that has material basis in homozygous mutation in the SLC4A4 gene on chromosome 4q13.

Genes annotated directly (1):
- SLC4A4 (solute carrier family 4 member 4): EXP from CTD; IAGP from ClinVar; IAGP from OMIM; 3 more

Identifier: DOID:0061195
Synonyms: autosomal recessive proximal renal tubular acidosis with ocular abnormalities and impaired intellectual development; proximal renal tubular acidosis with ocular abnormalities and impaired intellectual development; proximal renal tubular acidosis with ocular abnormalities and mental retardation; proximal RTA, autosomal recessive; PRTAO; SLC4A4-related condition
Parent terms: is a autosomal recessive disease; is a proximal renal tubular acidosis; is a intellectual disability; is a glaucoma
